Gene list: Congenitally uncorrected transposition of the great arteries with cardiac malformation ORPHA:216729
Species: Homo sapiens
Database: Enrichr library Orphanet Augmented 2021
Set type: genes associated with a disease
Resource: http://www.orphadata.org/

Genes (101):
CTNNA2, SH3GL2, SEZ6L, PAK5, PTPRT, CDH22, PCP4, NPY, CNTN4, CBLN1, GDAP1L1, XKR7, CELF4, INSM1, SCRT1, TMEM179, MARCHF11, HMGCLL1, ASXL3, SLC17A6, GPR148, CPLX2, ABCC8, TCEAL5, SCG3,
CALY, CFC1B, GJD2, KCNB2, WSCD2, LRRTM1, PCDH8, KIF1A, VSTM2A, UNC79, CCKBR, OPCML, LHFPL4, GRIA2, GAD2, ADCYAP1, RIIAD1, HCN4, RFX6, ADGRA1, CTNND2, ZSCAN1, MAPK4, ASIC2, CA10,
ACTL6B, CRYBA2, SST, LY6H, KCNIP1, MAGEL2, SLC8A2, CACNA1B, NEFM, KCNQ2, ELAVL4, PCSK2, ST8SIA3, CARTPT, SNAP91, SYT13, UNC5D, GABRB3, DUSP26, NSG2, SNAP25, TMEM196, RAB3C, PTPRN, INS,
TMEM132D, KCTD8, CADPS, PLPPR1, CFC1, CHGB, AMER3, CCDC92B, CDK5R2, GCK, SHISA6, SYT4, GABRG2, HPCA, CELF3, ASTN1, NOL4, STMN2, CHGA, KCNA5, RIMBP2, SCGN, GPR6, TCEAL2, KCNK16,
NRXN1
